rna polymerase ii regulatory region sequence-specific dna binding
Homo sapiens, Harmonizome dataset GO Molecular Function Annotations

Interacting selectively and non-covalently with a specific sequence of DNA that is part of a regulatory region that controls the transcription of a gene or cistron by RNA polymerase II. (Gene Ontology, GO_0000977)

Link: http://amigo.geneontology.org/amigo/term/GO:0000977
Set type: molecular function
Association: gene-molecular function associations from curated gene annotations
Measurement: association by literature curation

Genes (372):
ACTB, ACTL6A, AEBP1, AEBP2, AGO1, AIRE, AKNA, ALX1, AR, ARHGAP35, ARID3A, ARID3B, ARID5B, ARX, ASCL1, ASCL2, ATF1, ATF2, ATF3, ATF4, ATF5, ATF6, ATOH1, BACH1, BACH2,
BARX2, BATF3, BCL11A, BCL11B, BCL6, BHLHA15, BHLHE41, CARF, CC2D1A, CC2D1B, CDX1, CDX2, CDX4, CEBPA, CEBPB, CEBPD, CEBPE, CEBPZ, CGGBP1, CHD4, CLOCK, CREB1, CREB3, CREB3L2, CREB3L3,
CREB3L4, CRX, CTCF, CTCFL, CUX1, CUX2, DBP, DDIT3, DDN, DLX4, DLX5, DPF2, E2F4, E2F7, E2F8, E4F1, EAF2, EGR1, EGR2, EHF, ELF1, ELF3, ELF4, ELF5, ELK1,
ELK3, EN1, EOMES, EP300, ESR1, ESRRA, ESRRB, ESRRG, ESX1, ETS2, ETV1, ETV2, ETV4, ETV5, ETV6, ETV7, FEZF1, FEZF2, FLI1, FOS, FOSL1, FOSL2, FOXA2, FOXC1, FOXD1,
FOXD3, FOXF1, FOXF2, FOXI1, FOXJ2, FOXK1, FOXK2, FOXP2, FOXP4, FUBP3, GABPA, GATA1, GATA2, GATA3, GATA4, GATA6, GATAD2B, GCFC2, GCM1, GLI3, GLIS1, GLIS3, GRHL1, GSX1, GZF1,
H2AZ1, HAND1, HAND2, HDAC1, HDAC2, HEYL, HHEX, HNF4A, HNRNPC, HNRNPK, HOXA10, HOXA5, HOXA7, HOXB3, HOXB5, HOXC11, HOXD8, HOXD9, HSF1, HSF2, IFI16, INSM1, IRF1, IRF2, IRF4,
IRF7, JUN, JUNB, JUND, KDM6A, KLF12, KLF5, LEF1, LMO2, MACROH2A1, MACROH2A2, MAZ, MBD2, MBD3, MED1, MED12, MEF2A, MEF2C, MEF2D, MEIS1, MEIS2, MEOX1, MEOX2, MESP1, MITF,
MIXL1, MKX, MLX, MNT, MSC, MSX1, MSX2, MTA2, MTF1, MUC1, MXD1, MYB, MYBL1, MYBL2, MYC, MYF5, MYF6, MYOD1, MYOG, MYPOP, MZF1, NACC2, NEUROD1, NEUROD2, NEUROD6,
NEUROG3, NFAT5, NFATC1, NFATC2, NFATC3, NFATC4, NFE2L1, NFE2L2, NFE2L3, NFIA, NFIB, NFIC, NFIL3, NFKB1, NFKB2, NFX1, NFXL1, NHLH1, NKX2-5, NKX2-8, NKX3-2, NKX6-1, NLRC5, NOBOX, NPAS4,
NR1D1, NR1H2, NR1H4, NR1I2, NR1I3, NR2F6, NR3C1, NR4A2, NR5A2, NR6A1, NRF1, NRL, ONECUT2, ONECUT3, OTX1, OTX2, OVOL1, PAX2, PAX4, PAX5, PAX6, PAX8, PAX9, PAXBP1, PBX1,
PCGF6, PDX1, PER1, PGR, PHOX2A, PHOX2B, PITX1, PITX2, PITX3, PLAG1, PLAGL1, POU1F1, POU2F3, POU4F1, POU4F2, POU4F3, PPARA, PRDM1, PRDM5, RARA, RARB, RARG, RAX, RBBP4, RBPJ,
RBPJL, REL, RELA, RELB, RFX1, RFX2, RFX3, RFX4, RFX5, RFX6, RFX7, RFX8, RORA, RREB1, RUNX1, RUNX2, RUNX3, RUVBL2, RXRA, RXRB, RXRG, SATB1, SIX1, SIX3, SKIL,
SMAD1, SMAD2, SMAD3, SMAD4, SMAD5, SMAD6, SMARCA4, SMARCB1, SMARCC1, SMARCC2, SMARCD2, SMARCE1, SMYD3, SNAI1, SOX10, SOX11, SOX18, SOX3, SOX8, SP1, SP3, SPI1, SREBF2, SRF, STAT1,
STAT5A, STAT5B, STAT6, TAL1, TBR1, TBX2, TBX20, TBX3, TBX5, TBXT, TCF12, TCF3, TCF4, TCF7L2, TFAM, TFAP2A, TFAP2B, TFAP2C, TFAP2D, TFAP2E, TFAP4, TGIF1, TP53, TP73, TXK,
USF2, WBP2, YAP1, YBX1, YBX3, ZBTB16, ZBTB4, ZGPAT, ZIC3, ZKSCAN3, ZNF148, ZNF217, ZNF219, ZNF277, ZNF281, ZNF335, ZNF350, ZNF395, ZNF536, ZNF639, ZNF746, ZSCAN21
